microRNA set: Cell junction organization
Species: Homo sapiens
Database: miEAA, miRPathDB Reactome mature

microRNAs (11):
- hsa-miR-9-3p
- hsa-miR-5693
- hsa-miR-29c-3p
- hsa-miR-138-5p
- hsa-miR-145-5p
- hsa-miR-155-5p
- hsa-miR-29a-3p
- hsa-miR-615-3p
- hsa-miR-29b-3p
- hsa-miR-1-3p
- hsa-miR-3691-5p
